# synaptonemal complex organization (GO:0070193)

Organism: Saccharomyces cerevisiae
Source: YeastEnrichr library GO Biological Process 2018
Set type: genes annotated to a Gene Ontology biological process

Genes (19):
CDC28 CST9 YCG1 GMC2 RED1 SMC4 YCS4 DMC1 CDC5 REC8 SMC2 HOP1 HED1 GMC1 ZIP2 AMA1 ECM11 SMC3 SPO16
